GO term: prostaglandin-I synthase activity
Species: Xenopus tropicalis
Database: Gene Ontology annotations
Description: Catalysis of the reaction: prostaglandin H(2) = prostaglandin I(2).
Identifier: GO:0008116
Parent terms: is a intramolecular oxidoreductase activity
Aspect: molecular function
Evidence codes: IBA biological aspect of ancestor; IEA electronic annotation

Genes annotated directly (1):
- ptgis (prostaglandin I2 (prostacyclin) synthase): enables, IEA; IBA
